# protein localization to cell cortex (GO:0072697)

Organism: Drosophila melanogaster
Source: FlyEnrichr library GO Biological Process GeneRIF Predicted zscore
Set type: genes predicted for the term from their co-expression with genes already linked to it

Genes (21):
- jumu (jumeau)
- Sym (Symplekin)
- pds5 (precocious dissociation of sisters 5)
- Ge-1 (Ge-1)
- Spc105R (Spc105-related)
- XNP (XNP)
- Lam (Lamin)
- tefu (telomere fusion)
- Rok (Rho kinase)
- Dcr-1 (Dicer-1)
- rod (rough deal)
- disp (dispatched)
- Klp61F (Kinesin-like protein at 61F)
- Map205 (Microtubule-associated protein 205)
- Brf (Brf RNA polymerase III subunit)
- Src42A (Src oncogene at 42A)
- Cap-D2 (CAP-D2 condensin subunit)
- kug (kugelei)
- pzg (putzig)
- Nipped-A (Nipped-A)
- Chro (Chromator)
